GO0045776 negative regulation of blood pressure
Homo sapiens, miEAA, miRWalk GO mature

microRNAs (15):
hsa-miR-335-5p, hsa-miR-215-5p, hsa-miR-21-5p, hsa-let-7d, hsa-miR-148b-3p, hsa-miR-128-3p, hsa-miR-192-5p, hsa-miR-10b-5p, hsa-miR-141-3p, hsa-miR-519d-3p, hsa-miR-22-3p, hsa-miR-124-3p, hsa-miR-18a-5p, hsa-miR-1-3p, hsa-miR-26b-5p
